# TG(22:1(13Z)/18:2(9Z,12Z)/20:5(5Z,8Z,11Z,14Z,17Z))

Organism: Homo sapiens
Source: Harmonizome dataset HMDB Metabolites of Enzymes
Set type: metabolite
Association: protein-metabolite associations by manual literature curation
Measurement: association by literature curation

Genes (34):
CPT1B, APOA1, APOA4, MTTP, CPT2, MOGAT3, LIPG, PNPLA4, CES1, P4HB, PNLIP, MGLL, APOA5, CD36, SLC27A1, LIPC, CPT1A, PNPLA3, DGAT2, PNLIPRP2, MOGAT2, LPL, DGAT1, LIPF, LIPE,
CEL, LIPA, MOGAT1, CETP, APOE, PNLIPRP1, APOB, APOC3, PLB1

Link: http://www.hmdb.ca/metabolites/HMDB51676
